microRNA set: ZNF90
Species: Homo sapiens
Database: miEAA, NPInter mature

microRNAs (2):
- hsa-miR-377-3p
- hsa-miR-539-3p
